gga-miR-1669
Gallus gallus, miRDB v6.0

Method: targets predicted by MirTarget, scored from 50 to 100; a score above 80 is most likely real

Predicted targets, score 80 to 90 (14):
ADGRL2, B3GALT2, BAP1, CALHM2, DDX17, GUSB, KPNA4, MYO3B, MYT1, RAB3A, SALL4, SLC47A1, TNFAIP6, WASF3L

Predicted targets, score 90 to 100 (8):
- SWSAP1 (SWIM-type zinc finger 7 associated protein 1)
- PEX3 (peroxisomal biogenesis factor 3)
- ZIC4 (Zic family member 4)
- PRKCE (protein kinase C epsilon)
- TBCA (tubulin folding cofactor A)
- SV2B (synaptic vesicle glycoprotein 2B)
- PTPRM (protein tyrosine phosphatase, receptor type M)
- SCARI85 (scavenger receptor class I member 85)

Transcript models since retired from RefSeq, score 80 or more (6):
- XM_015297491
- XM_015277444
- XM_015289679
- XM_015289677
- XM_015297488
- XM_015289678
